Factor: TCF4 (transcription factor 4)
Organism: Homo sapiens
Source: ChIP-Atlas target genes
Method: ChIP-seq peaks within 1 kb of the transcription start site, averaged over public experiments; at most 1,000 genes are listed

Genes ranked by mean peak score (1000):
SP5, TACC1, ADK, AP3M1, SLC35E2A, AXIN2, SLC35E2B, TCF7, ZNF703, PAAF1, COA4, ZNRF3, EEF1D, WRAP53, RPS27, TIGD5, TP53, CDC25C, FAM53C, SNX17, EIF2B4, SSR2, ZNF775, HAUS8, RESF1,
PSD3, TBXT, MYO9B, PHOSPHO1, GPR108, FLCN, PRKCI, ANKRD13A, MIA3, INAVA, MRPL34, PDXDC1, SLC4A2, CDK5, SP8, ZNF300, SLC25A28, EIF3B, YY1AP1, DAP3, PSIP1, SP9, CDKL3, PFDN4, NR4A1,
CDIPT, COMMD7, PIK3C2B, ZNF219, SMPD3, PMVK, COMMD6, GABRB2, SLC25A10, YAF2, HINT3, TAF15, NDRG2, ZNF441, FOS, TMEM51, ATG101, ARPP19, PYGO1, RHBDD3, EWSR1, NKD1, BZW2, ANKMY2, UQCRC2,
PIK3R3, UBE2B, ELAPOR2, CENPN, EED, OGDH, MLLT6, TMEM260, SH3D19, VPS13C, MACROH2A1, HDAC2, CDCA7L, UROS, BCCIP, KCNAB2, DGAT2, NRBP1, OXR1, SP7, ZNF823, CDK6, UFSP2, FUS, MED1,
PHRF1, LRPPRC, PTDSS1, MTERF3, TARDBP, TCP11L2, NOCT, IL17RD, FAM227A, CBY1, PSMA6, DOHH, DISP3, AFF1, RNASEK, ASH1L, DNMT1, SOX14, FBXO33, SH3BP2, UPF3A, NDUFB1, CPSF2, UCHL3, MC1R,
SEPTIN9, LRRC10B, AMOTL2, SASH1, CFAP77, WBP1L, STK35, SH2B3, ARHGAP31, ALDH4A1, NODAL, SLC7A5, SOD2, PPP5D1P, CALM3, SPATA17, GPATCH2, SELENOW, ZBTB4, POLR2A, PPP1R13L, ETV4, DNAAF3, SMIM29, ATG16L2,
ISM2, SMC3, CUEDC2, SRI, SRSF1, NARF, POLG, CEP63, ANAPC13, POLR1G, RASGRP3, SS18, FRAT1, ZFAND3, CSNK1A1, CDON, TMX4, ATP8A1, TACC2, NOL8, CENPP, MRPS11, MRPL46, DUSP4, MGRN1,
SLC3A2, FOXP1, C21orf91, PRDX2, DHRS4, NR6A1, NDNF, ASAH1, DYNC2I1, CCDC88A, PPID, CDK16, PRDM10, UIMC1, DAOA, TADA3, ARPC4-TTLL3, ARPC4, UTP18, MBTD1, POC1B-GALNT4, BRAT1, UFD1, CDC45, ACVR1C,
COLEC12, MIXL1, COL4A2, COL4A1, CORO1C, RPL19, RGS7, BCL6, WASF2, CTIF, JAK1, ZNF563, HMHB1, PDLIM5, RPN2, MYL12A, MROH8, SLC2A4, DUT, RBM6, APCDD1, GALNT4, SMIM13, RAB12, CCDC38,
AMDHD1, PRMT1, ODC1, SH3PXD2A, MINDY2, LARGE2, IST1, MYL12B, MOCS3, DPM1, TTLL7, VENTX, CD164, FBLN1, TCF4, HSH2D, ZNF827, TSPAN4, POLR2L, TPBG, ADORA2A, FRAT2, PDCD10, DENND4B, PTCD3,
POLR1A, REPIN1, IER5L, HEXIM1, HAP1, HYAL2, UQCRH, LRRC41, KCNN3, DFFB, CEP104, GNB2, MTRNR2L2, SERPINI1, FADD, RNF149, PAXIP1, OGA, AFF3, ZDHHC5, KHK, TUBB2B, DKK4, ZSCAN9, EGFLAM,
SRD5A3, TCF3, IQSEC1, PDLIM4, NOTCH4, FGF8, SREK1IP1, CWC27, NELFCD, BTC, CD28, TLE3, MTRNR2L8, CXXC5, KLF7, ZNF503, TNFRSF19, TYROBP, RTCB, RAVER1, IRAK1BP1, OCSTAMP, SYVN1, ALDH3B1, DGKD,
CRABP2, PRPF40A, ARL6IP6, IFT52, DKK1, NFATC4, TREML2, PACC1, ZSWIM6, CDH17, MBD6, CD2AP, FKBP3, AKT2, ZNF451, CER1, IKBKE, ATF7-NPFF, ATF7, IQCH, AAGAB, CSNK2A1, ARNT, SOCS2, LIN28A,
PDIA4, CCT5, ATPSCKMT, ACBD4, HAS3, MYO1B, RAB28, MFSD12, PRR19, PAFAH1B3, LSG1, CBX5, NOS1AP, GET3, CLASP2, SIRT4, ANKRD18B, PKNOX1, RFFL, PRKACG, SLC30A1, MIA2, SCRT2, JAZF1, KIAA0513,
TMEM192, BZW1, SEMA5B, SHF, FAM178B, TEKTL1, LAMP3, PPM1L, SPAG8, CDK5R1, ZSWIM9, LIG1, UBL7, SLC12A7, ISG20, GUCY2D, LEF1, TAGLN2, TMEM123, BCAS4, ANXA9, MAP1B, DGKZ, IQANK1, SACK1H,
FOXN2, SEMA3C, KLHL33, ELMO1, TRAPPC9, RCOR2, FBXW12, NTMT2, MLST8, USP15, MYBPH, PPCDC, CHPF, ANKRD46, PTCRA, CENPE, IL21R, SH2D3C, LANCL2, CPPED1, ANKRD28, ZBTB18, RUFY4, CHMP3, ZFYVE26,
MED15, DACH1, RAP1GDS1, MOB4, CYBC1, LCE3A, PRKCB, FAM110A, CBFA2T2, RAB3IP, COXFA4, EVX1, COL18A1, WRNIP1, IGDCC3, TRIM72, ACOT7, TMEM14B, RPL22, LHX4, PLEC, ARSG, SNAI2, LY9, CHCT1,
KCNK1, TLR9, ZDHHC2, SH2B2, CARD11, TBC1D17, AKT1S1, SHQ1, TBPL1, SGTA, DNASE2, PSMD9, HPD, LSR, ZNF335, KIAA0319, ZNF567, ACOX3, MBNL1, ENTPD6, CLEC4C, KIFC3, MNS1, LYRM1, KCNH2,
DCUN1D3, TATDN2, VSIR, ATOSA, H4C16, CFAP20, WTAP, LRRC14B, FRMD6, TCF7L2, FUT3, ZBTB38, HSPA4, RITA1, DDX54, RELL1, NUMBL, TGFB1, TRAPPC3, FUT1, ZNF341, FGD4, PTPRCAP, PHLDB2, TOM1L1,
SLC38A1, PPP6R1, DEF8, CDX1, PKIA, LMBR1, ANKRD53, NUF2, SLC32A1, C15orf62, TAF8, PLD4, PLBD2, GREB1, CFAP221, JUND, TTLL4, ZEB1, DENND2B, PRKDC, MCM4, SIX5, CXCR4, RNF144B, FGF17,
ZP3, ZKSCAN5, ABHD16A, RAB4B, FA2H, LRRC37A3, LRRC1, PARK7, ABHD12, RAB5C, PRPF40B, OGG1, RBL1, SAMHD1, RAC2, RCC2, MEF2C, STARD10, YPEL1, NUDT17, GOLGA6B, KIAA2013, SRPK2, GOLGA6A, TTC39A,
LPIN1, DUSP10, PPT2, WDR74, RALY, KCNJ4, HIRIP3, GIPC1, KRT80, RGS3, THAP1, COL1A2, OST4, BIN1, MAP2K3, APTX, NCF4, DBP, VPS26C, RAB18, P2RX7, KLHL26, DLG2, PARP10, BARHL1,
SH3BGRL2, ZC3H10, DCLRE1B, AP4B1, NCF1, NALF1, POLDIP3, NCF2, GINM1, TRIP4, ZCCHC12, RORC, GPAM, ARHGAP24, FIGNL2, CYB5R4, TNFRSF17, NPIPB2, PIK3AP1, POR, MBLAC1, MARS1, ARHGAP9, ALOX5AP, NPPA,
CLIC4, TBX4, MAT2A, MDC1, SLC25A36, TOX4, RAB2B, SEMA4B, RACK1, SVIP, CD84, GRIPAP1, ZNF407, H6PD, NPEPL1, MAD2L2, GCA, MTMR14, FUT7, TSEN15, PHF11, SPATC1, ROBO1, FBP1, DHRS9,
PTPN7, MTMR1, MAST4, NEDD9, MESP1, TMEM229B, FCRL6, SORBS1, RHEBL1, SIGLEC1, TRIM8, NUCKS1, NELFA, TM6SF1, ZBTB12, PALB2, DCTN5, RUMY4, GOLGA8O, IQGAP2, CGB1, ST6GALNAC4, TNK2, SH3TC1, MAP2K1,
ATF1, CLTB, UBE2D3, LHX8, IL17D, GEMIN7, SLC60A2, RUMY1, PRDM1, COPS5, MAP1LC3B2, CBFA2T3, STAP1, BEND6, SULT2B1, EEF2K, LTB4R2, LTB4R, CIDEB, GSTO2, GLT1D1, TBCC, SNTB2, PAXBP1, YARS2,
AMPD3, THRAP3, NDST2, GUK1, ULK4, MPC1L, CLIC3, CAPN1, CAT, LDLRAD4, BNIP5, SGPP1, KRT13, NADK, KAZALD1, KANSL1L, MARCHF6, SNRPC, DIAPH2, NECTIN3, HERC5, PRXL2B, PACSIN1, ZNF443, PEDS1-UBE2V1,
PEDS1, IGLL1, IRAG2, USP48, ATP2B4, NEBL, SYNRG, MZB1, MAP7D1, GOLGA6C, STX18, MAP1A, TMEM117, PAQR3, ELL, EFNA1, HYOU1, CHST11, SLC25A51, FHL2, NDUFAF3, DALRD3, OR10T2, ZC3H12D, KMT2D,
RASSF2, CCND1, FLRT2, CCR2, TESMIN, DPP9, SLC38A8, TKFC, DDB1, ANKRD33B, SLC38A10, OR10P1, ELMO2, CAPRIN2, HNRNPD, ZNF337, ADAMTSL2, FUNDC2, PBLD, HNRNPH3, TGIF1, LY86, CNOT10, APOL2, ADNP,
CNOT6, PTGFRN, ZNF829, ZNF568, EXD2, POPDC1, ADA2, VNN1, CLN6, CTRB1, OXCT1, CADM4, UBA6, SPECC1, MED31, C17orf100, MAP3K8, RGS2, MFAP4, DAXX, TNFSF4, ZSCAN16, CCL4L2, FGF18, XK,
TNFSF13B, CATSPERQ, GBA1, RELT, HNRNPLL, ALMS1, FURIN, ZNF799, RNF103-CHMP3, RMND5A, CUL2, ST8SIA5, CIITA, DIABLO, TGM6, TM7SF3, PTOV1, LUC7L2, SIGLECL1, TRERF1, RTKN2, RRP1B, REST, HSF2BP, LSP1,
MSANTD1, LARP4, NUDT15, NIBAN3, CDC14B, CCDC33, PPFIBP1, RNF166, CTU2, HNRNPUL1, JPT2, PAFAH2, VAMP8, DTNBP1, ITGB7, RGS14, MTCH1, KRABD2, AP3D1, ADAMTS6, SLC9C2, PIK3C2A, NDUFB7, CHD3, UCHL5,
RO60, ZYG11A, ZNF296, MTF2, MRPS18C, HELQ, ZNF740, CSAD, FAM76B, CEP57, MXD3, SMKR1, CHML, GPT2, ARHGEF18, TBX1, SLC2A9, PFKFB3, NOMO3, GOLGA6L3P, ANGPTL2, RIPOR2, SH2D4B, PUM2, GFI1,
TNNI2, PSMC3IP, CCDC89, CXCR3, OLFM1, ST8SIA1, TMT1A, BBS10, WASF1, RILP, S100A2, IFNA2, PTP4A2, PIF1, DCLRE1C, MAP3K7CL, EGLN3, P2RY6, ACP5, TEX14, RAD51C, AFAP1L2, FZD9, BCAR3, UHRF2,
GAPT, CMSS1, MEX3D, TTC39B, RNF125, NOMO2, POLL, DPCD, GGT7, SECISBP2L, HSP90AB1, LILRA5, ALG9, DHTKD1, GGH, TUFT1, DISC1, CDC40, RPA3, TBL1X, RTN2, PCSK4, SHC1, CKS1B, HCAR1,
GFUS, RACGAP1, HNRNPA3, HNRNPH1, NTRK1, FMC1-LUC7L2, FMC1, KDM4C, RUBCN, FYTTD1, ERLIN2, TRPM2, RBBP6, KLHL12, DNAJC25-GNG10, DNAJC25, TEDC1, SCAMP4, PIP4P1, ADAT3, ACE, MYMX, PANK4, PLEKHO2, LSS,
CYB561A3, CCL4, MYRIP, MAOA, FYN, MX2, ZBTB2, PSAT1, CHN1, HES6, TTI2, MSH3, DHFR, PPP1R16B, LMAN1, TMEM33, PTPN6, ARL11, SPOCK3, SSX2IP, PFKP, SPEG, SLFN11, CIMAP3, MED4,
RGS16, IL17RA, NSG2, AJM1, ZNF142, BCS1L, VPS72, PCYOX1, ELAVL2, DEFA5, DUS4L-BCAP29, DUS4L, COG5, TSC22D4, CALCOCO2, ZBTB33, EHBP1, PROSER3, SLCO4C1, GPR39, PICALM, DNAJB2, LCK, FAM222A, ANK1,
SRP19, LOC645177, GMDS, LINC02909, TJP2, TOP6BL, CLPS, BBS9, MFHAS1, SLC2A6, NSFL1C, KDM1B, DDX19B, AARS1, TRAM1, RAMP1, ZNF84, WNT10A, NXPH4, PCBP2, H4C2, LGALS9C, PDZRN3, THBS4, PSMB8,
MTX3, PCNP, PLK3, RINL, PCGF1, EPSTI1, SCNN1A, SPATA9, RHOBTB3, DEF6, RUNDC1, PTGES3L-AARSD1, PTGES3L, BCL2L13, FCER2, ZBTB6, DOCK8, TIMM17B, PQBP1, CUL5, AP4E1, FKBP5, ATOH8, RFESD, CYP2U1
